CTB-1
Homo sapiens, Harmonizome dataset GDSC Cell Line Gene Expression Profiles

A immortal human cell line cell that has the characteristics: Fas-antigen expressing. Ligation with anti-Fas mAb does not induce apoptosis. (Cell Line Ontology, CLO_0050077)

Set type: cell line
Association: gene-cell line associations by differential expression of gene across cell lines
Measurement: gene expression by microarray

High expression (286):
SLC39A9, IGBP1, ATP4A, DDX54, ARHGAP24, RAN, MEX3C, UXT, ZNF273, BCL6, RNGTT, ZBTB25, CXCL9, YAF2, PPP1R2, BMP3, KCNMB2, BANK1, ZNF236, IKZF2, PPP1CC, H2BC14, LTA4H, CYP26A1, H3C2,
FOXP1, HRK, RAB30, MDM4, CDKN1B, KLRC4, H4C5, MADCAM1, PLEKHA2, PMPCB, H2AC14, PPP3CC, CEP83, ATRX, ZNF253, RP2, BTK, RIMS1, ZNF85, AFF3, SF3B1, BCL2L11, FER, CARF, LSM5,
ZNF280D, JADE3, PCBP2, ABI1, UIMC1, POT1, SLC25A40, CBLL1, MORC3, RAPGEF5, ZNF207, RB1, HSPA6, NAP1L1, DCK, HNRNPH1, PHF14, CA6, GIT2, H3C11, CLEC2D, IER5, NFKB2, PQBP1, PMS2P3,
FMO1, HADH, TAF7, REV1, RNF113A, HLA-DOA, GTF2I, RGS19, ZNF675, SDHAF3, DTX2P1-UPK3BP1-PMS2P11, PAN2, DDX23, IRAK4, GATC, RPL35A, FXYD7, RPL10A, NUP88, PIM1, RBM3, ABLIM2, RINT1, PFDN5, STK17B,
RPL11, P2RY10, CENPC, HMGB2, YEATS4, LUC7L2, FAIM, LNPEP, GAB1, CXCR5, SLC25A5, ZBTB10, ATF7IP, CCNG1, DMTF1, BCAS4, ZNF586, ZC3H7A, BCL7A, TCL1B, KIF24, MED28, CCND2, ETS1, RPS25,
AICDA, PTPN2, JMJD1C, XIAP, ABCB7, GPN3, HLA-DRB4, HLA-DPB1, CREB1, EXO1, GPALPP1, TAF1A, PRPF39, TBCA, INCENP, ATF7IP2, PNRC1, RNFT2, CD37, NXT2, CLK1, CD83, MS4A1, IL2RA, SLC25A6,
GPM6A, ELAPOR1, CD80, PYHIN1, CD79B, PELI1, ZNF277, VNN2, ZNF430, ZNF227, STK17A, ING3, E2F5, ADARB1, SKIC3, HAUS6, PGK1, RFC1, EPM2A, PLCL2, ZKSCAN8, CNR1, H4C13, RPL35, CETP,
ZBTB1, CD38, NFYB, IKZF3, MOB4, IGLL1, QRSL1, MKRN1, GOLGA8B, IFT57, WEE1, SGPP1, BTF3, POLG2, TMEM131L, TDP1, BRIP1, PARP1, PMS2P2, SOD1, NDC1, FKBP5, TRIM13, PHTF2, THOC2,
ZNF711, ASPM, MRM2, CCT8, CKAP2, FLI1, MED4, RPS8, CAND1, H1-5, TTF2, CCNB2, ZBTB11, SNRPE, GUF1, HLA-DRA, JCHAIN, OGT, TOP2B, RPL24, MDM2, TIMM8A, ZNF10, NUP153, RCOR3,
UBE2N, SRSF11, TMPO, S1PR4, ZNHIT3, EIF3M, MACO1, GNA13, BICD2, BRWD1, ATG16L1, SNRPD1, ERP29, TMEM131, RSL1D1, FAABTP, REL, NR2C1, NACA, ELL3, PTEN, GNG7, PCDH9, CEPT1, KIF18A,
CD27, LEMD3, TCERG1, DENND4A, KLRK1, NEIL1, ETNK1, UQCRH, SCAF4, FRG1, STK4, ALOX5, PIK3CA, RABGAP1L, PRDM2, CCNG2, PHC3, HPS4, EIF2AK3, BUB1, RGS16, HNRNPDL, AMMECR1, ZDHHC17, RBMX,
RNF138, VDAC1, ETV6, CHEK1, SPAG6, F11, CCT2, ALG13, PPP2R3B, SMCHD1, PTPN22

Low expression (311):
GNPDA1, HUWE1, ZNF223, RBKS, CUEDC1, RPN2, MID1, ZNF428, CDC42BPA, ANO10, ARMCX5, MTERF1, AFAP1, CLTC, NHERF2, RPL26L1, IMPACT, QTGAL, ANXA2P3, RIN2, CLN3, EPS8, MRAS, CANT1, APP,
NDUFS8, ATP6V0D1, DST, NUCB1, CENPO, PLEKHG6, HDGFL3, SVIL, GNA11, NCLN, CDC42EP2, BTBD3, TK2, GPR37, BMAL1, PDE12, SLC7A11, PSAP, IGSF3, PROS1, CTIF, RAB40B, SPG21, SDC3, ETS2,
TNXB, TOM1, PC, NAGA, STC2, NELFE, NQO2, P3H4, LTBP2, LRRC47, LAMP1, ATOX1, ACTG2, AP3S2, RAI14, KCNAB1, TJP3, PEX10, SLC7A10, SH3GL1, ZSWIM1, NRTN, PSMD1, HTR7, PCDH7,
NPLOC4, RASAL2, TEAD3, PTPA, ATG13, SCN9A, CDK20, EPB41L3, PLPP2, ADGRL3, RNF130, CKLF, PSMD2, VAMP3, POMGNT1, ZMPSTE24, TCF7L2, MANSC1, ZCCHC14, ACACA, RUSC1, PRELP, ABCB9, IVL, PYGB,
HABP2, TMEM147, LIFR, AAK1, ERG, NPDC1, B4GALT5, HACL2, ARHGEF17, MYO1E, CCND1, TSPAN6, CRAT, ASTN1, ICMT, RRAGA, MAGI1, ATP6V0C, DUSP14, TNFRSF1A, SIGMAR1, AP3B2, MGAT4B, HR, PLSCR1,
GPR107, ATP2C1, GBX2, GAS2L1, RER1, PTGES2, GIPC1, CBLIF, CALML3, LMOD1, CD99, ZNF629, HSD3B1, VPS45, RPS6KC1, HHCM, YIPF2, CFD, ZNF155, AP2S1, FZD9, HERC6, TEAD4, CDK5R2, GALNT11,
RIC8B, PLK2, YIF1A, BLTP2, KDELR3, ACTN1, MYO10, MICALL2, HECTD3, GPR176, CLN5, COL16A1, AP3D1, MCOLN3, HYAL2, DHDDS, TYRO3, CPA1, GSS, SHTN1, BAG6, MAPK6, CYP27A1, SLC6A4, ALDH3A2,
EN2, BRDT, ADAR, LGALS3BP, ANXA2, PLS3, SASH1, IFNA8, APOA4, AGPAT1, ITIH1, SPRED2, KIF1B, GRID2, CNNM2, LARP6, GLRB, SCRN1, RRBP1, VANGL1, RAC3, RNF11, TNIP1, ARF3, MACF1,
TG, TBC1D4, CD63, TAB1, CASKIN2, NOL3, IL18R1, MTCH1, MMP15, ABHD2, KLK8, GLI2, GSK3B, ABCC10, METRN, PINK1, CLSTN2, GGT5, RTN4, AMOT, EXOSC4, G6PC3, RNF144A, FOXP3, WDFY3,
HYOU1, FAN1, ZFPL1, MAN2C1, CDKN1C, GPAA1, KRT34, STAP2, VEGFC, PHLDA2, LRP1, CTSA, PDLIM3, CTSD, SCML1, CBR1, STEAP3, GLB1, CAPN1, IGFBP3, CDC42EP4, TRIM46, NOMO2, IL1R2, CD163,
PTPRK, PLD3, DLG5, NGRN, TPD52L2, CENPB, ARHGAP32, MID1IP1, ALDH1A1, F2RL1, SHB, TAX1BP3, JAG1, GNAQ, SLC39A14, TBC1D9B, MED27, TCP11, LY6D, CDK11B, ATG7, CALM1, HLCS, MUC16, CSF2RA,
SLC4A3, ACP2, CAPNS1, GFOD3P, EXOC7, P2RX2, ROBO1, PXDN, NYNRIN, YES1, AP2M1, PEMT, GPR6, RTN2, GPRASP1, PRKG2, SMYD5, PHLDB1, CACNA1G, PCDHB11, ASAH1, G3BP1, RAB13, CST3, NR2F6,
VAMP5, NUDT11, ADRM1, GJC2, GRN, ASPH, ASPA, PIWIL1, CAVIN2, ITGAV, AZU1
